# thyroid gland carcinoma

Organism: Xenopus tropicalis
Source: Alliance of Genome Resources disease annotations
Evidence codes: IEA electronic annotation

A thyroid gland cancer that has material basis in epithelial cells.

Associated genes (10):
- atp6v0c (ATPase, H+ transporting, lysosomal 16kDa, V0 subunit c): implicated via orthology, IEA based on ATP6V0C (Hsa)
- cd34 (CD34 molecule): marker via orthology, IEA based on CD34 (Hsa)
- cd93 (CD93 molecule): marker via orthology, IEA based on CD93 (Hsa)
- cdh5 (cadherin 5): marker via orthology, IEA based on CDH5 (Hsa)
- flt4 (fms related tyrosine kinase 4): marker via orthology, IEA based on FLT4 (Hsa)
- kdr (kinase insert domain receptor): marker via orthology, IEA based on KDR (Hsa)
- kdrl (kinase insert domain receptor like): marker via orthology, IEA based on FLT1 (Hsa)
- mycbp2 (MYC binding protein 2, E3 ubiquitin protein ligase): marker via orthology, IEA based on MYCBP2 (Hsa)
- ptprb (protein tyrosine phosphatase, receptor type B): marker via orthology, IEA based on PTPRB (Hsa)
- robo4 (roundabout guidance receptor 4): marker via orthology, IEA based on ROBO4 (Hsa)

Further genes annotated to more specific terms (38):
atm, braf, brd4, camk2n1, camk2n2, cat, cat.2, cat.3, cbx7, ccnd1, cdh1, cdh3, ctnnb1, foxe1, foxe3, hras, kmt2d, lef1, LOC116412125, minpp1, myc, ndufa13, nkx2-1, nras, prkar1a,
prlr, pten, rap1gap, ret, rrs1, runx3, rxrg, srgap1, thrb, timm44, tp53, wdr3, xrcc1

Identifier: DOID:3963
Synonyms: thyroid carcinoma; thyroid carcinomas; thyroid head and neck cancer
Parent terms: is a thyroid cancer; is a carcinoma
Child terms with annotated genes: anaplastic thyroid carcinoma (1); thyroid gland adenocarcinoma (36); medullary thyroid carcinoma (2)
